# PMC2983445__F2

Organism: Homo sapiens
Source: Harmonizome dataset PFOCR Pathway Figure Associations 2023
Set type: pathway

Growth factor signaling pathways mediating proliferation in multipotential stromal cells (Pathway Figure Optical Character Recognition, )

Genes (12):
- APC (APC regulator of Wnt signaling pathway)
- BMP2 (bone morphogenetic protein 2)
- EGF (epidermal growth factor)
- EGFR (epidermal growth factor receptor)
- ELK1 (ETS transcription factor ELK1)
- HGF (hepatocyte growth factor)
- SMAD2 (SMAD family member 2)
- SMAD3 (SMAD family member 3)
- SMAD4 (SMAD family member 4)
- TGFB3 (transforming growth factor beta 3)
- WNT3A (Wnt family member 3A)
- WNT5A (Wnt family member 5A)

Study: PMC2983445
Link: https://pfocr.wikipathways.org/figures/PMC2983445__F2.html
